Organism: Mus musculus
Source: Mouse Genome Informatics, Mammalian Phenotype annotations of single-gene genotypes

Genes whose perturbation gives this phenotype (1):
- Scrib (scribbled planar cell polarity): Scrib<Crc>/Scrib<Crc> PMID:10862153

Phenotype: absent third ventricle
absence of the narrow cleft located inferior to the corpus callosum, within the diencephalon, between the paired thalami; its floor is formed by the hypothalamus, its anterior wall by the lamina terminalis, and its roof by ependyma; it communicates with the fourth ventricle by the cerebral aqueduct, and with the lateral ventricles by the interventricular foramina
Identifier: MP:0012679
Synonyms: absent 3rd ventricle
Parent terms: is a abnormal third ventricle morphology
